progressive microcephaly with simplified gyral pattern and cerebellar hypoplasia
Rattus norvegicus, Alliance of Genome Resources disease annotations

A congenital nervous system abnormality characterized by severe to profound global developmental delay with inability to sit or walk independently, almost no cognitive development, poor visual fixation, and absent speech; progressive, severe microcephaly; and notable structural brain abnormalities apparent on brain imaging, including simplified gyral pattern, lissencephaly, partial or complete agenesis of the corpus callosum, enlarged ventricles, and cerebellar hypoplasia, that has material basis in heterozygous mutation in the CRNKL1 gene on chromosome 20p11.

Identifier: DOID:0070716
Synonyms: MGCH; MICROCEPHALY, PROGRESSIVE, WITH SIMPLIFIED GYRAL PATTERN AND CEREBELLAR HYPOPLASIA
Parent terms: is a autosomal dominant disease; is a congenital nervous system abnormality
Evidence codes: IEA electronic annotation

Associated genes (1):
- Crnkl1 (crooked neck pre-mRNA splicing factor 1): implicated via orthology, IEA based on CRNKL1 (Hsa)
